TG(24:0/20:5(5Z,8Z,11Z,14Z,17Z)/18:2(9Z,12Z))
Homo sapiens, Harmonizome dataset HMDB Metabolites of Enzymes

Link: http://www.hmdb.ca/metabolites/HMDB47638
Set type: metabolite
Association: protein-metabolite associations by manual literature curation
Measurement: association by literature curation

Genes (34):
APOA1, APOA4, APOA5, APOB, APOC3, APOE, CD36, CEL, CES1, CETP, CPT1A, CPT1B, CPT2, DGAT1, DGAT2, LIPA, LIPC, LIPE, LIPF, LIPG, LPL, MGLL, MOGAT1, MOGAT2, MOGAT3,
MTTP, P4HB, PLB1, PNLIP, PNLIPRP1, PNLIPRP2, PNPLA3, PNPLA4, SLC27A1
